Organism: Mus musculus
Source: miEAA, GO Annotations mature

microRNAs (1):
mmu-miR-124-3p

microRNA set: plasma membrane (GO:0005886)
